# actin monomer binding

Organism: Macaca mulatta
Source: Gene Ontology annotations
Aspect: molecular function
Evidence codes: IBA biological aspect of ancestor; IEA electronic annotation

Binding to monomeric actin, also known as G-actin.

Genes annotated directly (4):
- TWF1 (twinfilin actin binding protein 1): enables, IEA; IBA
- PFN4 (profilin family member 4): enables, IBA
- COBL (cordon-bleu WH2 repeat protein): enables, IEA; IBA
- TLR9 (toll like receptor 9): enables, IEA; IBA

Genes annotated directly: enables, IEA (14):
- CERS5 (ceramide synthase 5)
- MTSS1 (MTSS I-BAR domain containing 1)
- MYL3 (myosin light chain 3)
- COBLL1 (cordon-bleu WH2 repeat protein like 1)
- PRKCE (protein kinase C epsilon)
- LMOD2 (leiomodin 2)
- PKNOX2 (PBX/knotted 1 homeobox 2)
- NOS3 (nitric oxide synthase 3)
- CORO1A (coronin 1A)
- MRTFA (myocardin related transcription factor A)
- MTSS2 (MTSS I-BAR domain containing 2)
- MYL2 (myosin light chain 2)
- PFN1 (profilin 1)
- LMOD3 (leiomodin 3)

Genes annotated directly: enables, IBA; IEA (6):
- MYL4 (myosin light chain 4)
- LOC106995404
- ABITRAM (actin binding transcription modulator)
- TMSB10 (thymosin beta 10)
- TMSB15A (thymosin beta 15A)
- TMSB4X (thymosin beta 4 X-linked)

Identifier: GO:0003785
Synonyms: G actin binding
Parent terms: is a actin binding
